POU4F3 (POU class 4 homeobox 3)
Homo sapiens, ChEA3 tissue library, muscle

Content: genes co-expressed with the factor in samples of this tissue

Co-expressed genes (300):
SLC39A7, ERF, SND1, DDOST, YKT6, GNAI2, PTPN9, ARF3, RHOC, UBE2Z, RAB35, CKAP4, TNFRSF10B, KLF16, CANT1, AP2M1, APMAP, PPP1R18, UNC119, KIF7, RNF4, P4HB, TMED9, LRRC42, ALG2,
SNAPC2, PLOD1, ISY1-RAB43, DNAL4, GNB1, SEC61A1, KCTD5, GANAB, VASP, PI4K2A, RNF145, GFUS, NACC1, H2BC20P, ECE1, WDR1, ARHGEF18, LRRC59, TMEM132A, EXT2, KDELR1, PLOD3, ACOT7, PDIA3, RELL2,
RUSF1, MAN1B1, DPP3, TRAF7, MARCHF4, MTHFD1L, NCSTN, SLC52A2, TRIM11, CEP170B, PGAM1, RIPK2, SYDE1, CDR2L, GNB2, RAB5C, CORO1B, YIPF3, CLPTM1L, CERS2, CFL1, PRKCSH, WDR45B, CLTA, TNFRSF10D,
RIC8A, GLB1, SHC1, ATF6B, SPATA2L, FXYD5, PFN1, TRIM26, USB1, ARHGDIA, CYP26C1, ARFIP2, LRRC8A, SLC35A2, AMPD2, GPR107, ELOVL1, PHF23, RAB11FIP5, TPD52L2, TSEN34, ATG13, BAX, SH3GL1, UBE2Q1,
GBA1, BNC1, RPN2, SH3BP4, TOR4A, SUPT5H, POFUT2, TOR1A, PTPRF, SLC35C1, TRIP6, TMEM214, MTCH1, RAB43, PES1, SDF4, NECTIN2, PCNX3, CTDP1, SLC9A1, LMF2, SLC38A12, AP1S1, SMPD2, CNPY3,
STXBP2, B3GAT3, RFTN1, OTUD5, TOMM34, SLC35B2, ZNF513, SPINDOC, NDOR1, MSN, MYDGF, IMPDH1, GUK1, AK8, PGAP6, SEC24C, ZBTB9, XXYLT1, COPE, RBM15B, TTYH3, TRAPPC14, NAT9, RAB32, LMAN2,
KIF3C, TM9SF1, STX5, HM13, SURF4, CAP1, PANX2, LASP1, GMPPA, ZC3H7B, AFAP1, SIGMAR1, SCARF2, U2AF2, TMEM198, KCTD17, CLSTN1, ARPC4, FKBP10, ATXN7L3, ERCC2, GIPC1, JOSD1, FKBP1A, GNA12,
SF3B2, PLXNB2, QPCTL, SRPX, FKBP1B, NCLN, RANGAP1, FBXW9, MYO9B, ERP29, GTF2E2, P3H3, MARVELD1, KIAA0753, LAMP1, ADPGK, WIZ, TMBIM6, COLGALT1, TBL2, AKT1, ARSB, DNAJC5, FUBP3, MMP14,
AP2A1, AGRN, TFE3, MOGS, TLCD3A, M6PR, DAP, GARS1, CTC-281F24.5, RP11-989E6.13, CCDC137, CHPF2, SERPINE1, SLC38A10, GPR176, MINPP1, XPO6, PTTG1IP, GAS2L1, FOXO3B, C11orf24, VIM, VPS37D, FUCA2, LRRC41,
ATRN, NRSN2, SDSL, PIERCE1, RAB34, RNPEP, MBOAT7, ADAP1, CHPF, CREB3, FNDC8, PYCR1, TMPRSS6, AP3D1, POFUT1, DBN1, FURIN, EPS8L2, BRSK1, ATP13A1, PRXL2B, SIRT6, SHKBP1, PIEZO1, CLBA1,
CNTNAP1, CFAP184, OR6T1, XPNPEP1, KIRREL1, LEMD2, TBC1D9B, RPN1, RRBP1, TFG, HGS, ASPHD1, ACTN4, RHBDD2, WIPI2, TRIM27, FBXL19, APP, COPG1, GALR2, PACSIN2, NSMF, SHB, ZNF837, SLC75A1,
SEC23B, NEU1, FAM171A1, C17orf100, TLCD1, ZSWIM4, SUSD1, MTA2, TMEM44, NAB2, TRAF3, GPR108, YIPF2, SH3PXD2B, PXDN, SLC25A6, SLC25A1, RPUSD1, CNN2, LGALS3BP, PCYOX1L, AEN, MYD88, ZYX, CDR2
